Organism: Xenopus tropicalis
Source: Alliance of Genome Resources disease annotations
Evidence codes: IEA electronic annotation

Associated genes (1):
- tk2 (thymidine kinase 2, mitochondrial): implicated via orthology, IEA based on TK2 (Hsa)

Disease: autosomal recessive progressive external ophthalmoplegia with mitochondrial DNA deletions 3
A chronic progressive external ophthalmoplegia that has material basis in homozygous or compound heterozygous mutation in TK2 on chromosome 16q21.
Identifier: DOID:0111523
Synonyms: PEOB3; progressive external ophthalmoplegia, autosomal recessive 3
Parent terms: is a Progressive External Ophthalmoplegia with Mitochondrial DNA Deletions, Autosomal Recessive
